# Class i alpha-mannosidases (GH47)

Organism: Drosophila melanogaster
Source: FlyBase gene groups

Er degradation-enhancing alpha-mannosidases (EDEM) (2):
- Edem1 (ER degradation enhancer, mannosidase alpha-like 1)
- Edem2 (ER degradation enhancer, mannosidase alpha-like 2)

Endoplasmic reticulum class i alpha-mannosidases (ERMANI) (1):
- alpha-Man-Ib (alpha-Mannosidase class I b)

Golgi class i alpha-mannosidases (GMANI) (2):
- alpha-Man-Ia (alpha-Mannosidase class I a)
- alpha-Man-Ic (alpha-Mannosidase class I c)

Identifier: FBgg0000834
Parent terms: subgroup of Alpha-mannosidases (A-MAN)
Child terms with annotated genes: Er degradation-enhancing alpha-mannosidases (EDEM) (2); Endoplasmic reticulum class i alpha-mannosidases (ERMANI) (1); Golgi class i alpha-mannosidases (GMANI) (2)
